# GOMF_PROTON_CHANNEL_ACTIVITY

Organism: Mus musculus
Source: MSigDB 2026.2.Mm, GO molecular function

proton channel activity

Members (25):
- Atp5mg (ATP synthase membrane subunit g)
- Atp5pd (ATP synthase peripheral stalk subunit d)
- Atp5f1e (ATP synthase F1 subunit epsilon)
- Atg5lrt (ATP synthase, H+ transporting, mitochondrial F0 complex, subunit G, retrotransposed)
- Atp5pf (ATP synthase peripheral stalk subunit F6)
- Otop1 (otopetrin 1)
- Atp5f1a (ATP synthase F1 subunit alpha)
- mt-Atp8 (ATP synthase 8, mitochondrial)
- Hvcn1 (hydrogen voltage-gated channel 1)
- Slc7a11 (solute carrier family 7 (cationic amino acid transporter, y+ system), member 11)
- Slc4a11 (solute carrier family 4, sodium bicarbonate transporter-like, member 11)
- Otop3 (otopetrin 3)
- mt-Atp6 (ATP synthase 6, mitochondrial)
- Asic5 (acid-sensing ion channel family member 5)
- Atp5pb (ATP synthase peripheral stalk-membrane subunit b)
- Otop2 (otopetrin 2)
- Atp5po (ATP synthase peripheral stalk subunit OSCP)
- Atp5f1c (ATP synthase F1 subunit gamma)
- Atp5f1b (ATP synthase F1 subunit beta)
- Atp5me (ATP synthase membrane subunit e)
- Atp5f1d (ATP synthase F1 subunit delta)
- Atp5mf (ATP synthase membrane subunit f)
- Sting1 (stimulator of interferon response cGAMP interactor 1)
- Atp5mc1 (ATP synthase membrane subunit c locus 1)
- Tmem175 (transmembrane protein 175)

Exact source: GO:0015252
